memory T cell extravasation
Canis lupus familiaris, Gene Ontology annotations

The migration of a memory T cell from the blood vessels into the surrounding tissue. A memory T cell is a distinctly differentiated long-lived T cell that has the phenotype CD45RO-positive and CD127-positive.

Identifier: GO:0035683
Synonyms: memory T-cell extravasation
Parent terms: is a T cell extravasation
Aspect: biological process
Evidence codes: IEA electronic annotation

Genes annotated directly (1):
- ITGAL (integrin subunit alpha L): involved in, IEA
